GO term: eukaryotic translation initiation factor 3 complex, eIF3m
Species: Aspergillus nidulans FGSC A4
Database: Gene Ontology annotations
Description: An eukaryotic translation initiation factor 3 complex that contains the PCI-domain protein eIF3m.
Identifier: GO:0071541
Synonyms: eIF3m-containing eukaryotic translation initiation factor 3 complex
Parent terms: is a eukaryotic translation initiation factor 3 complex
Aspect: cellular component
Evidence codes: IBA biological aspect of ancestor; IEA electronic annotation

Genes annotated directly (3):
- tif34 (translation initiation factor eIF3 subunit i): part of, IBA; IEA
- ANIA_10182 (eukaryotic translation initiation factor 3 subunit F): part of, IBA; IEA
- tif32 (translation initiation factor eIF3 core subunit tif32): part of, IBA; IEA

Genes annotated directly: part of, IEA (4):
AN4259, AN7540, nip1, tif35
